# sialyltransferase activity

Organism: Rattus norvegicus
Source: Gene Ontology annotations
Aspect: molecular function
Evidence codes: IBA biological aspect of ancestor; IDA direct assay; IEA electronic annotation; IMP mutant phenotype; ISO sequence orthology; TAS traceable author statement

Catalysis of the transfer of sialic acid to an acceptor molecule, typically the terminal portions of the sialylated glycolipids (gangliosides) or to the N- or O-linked sugar chains of glycoproteins.

Genes annotated directly (9):
- St3gal2 (ST3 beta-galactoside alpha-2,3-sialyltransferase 2): enables, IDA PMID:8144500; IEA
- St8sia5 (ST8 alpha-N-acetyl-neuraminide alpha-2,8-sialyltransferase 5): enables, IDA PMID:1606358; IEA
- St8sia2 (ST8 alpha-N-acetyl-neuraminide alpha-2,8-sialyltransferase 2): enables, IMP PMID:16887122; TAS PMID:7685014; IEA
- St6gal1 (ST6 beta-galactoside alpha-2,6-sialyltransferase 1): enables, IDA PMID:12626411; IEA; ISO
- St3gal3 (ST3 beta-galactoside alpha-2,3-sialyltransferase 3): enables, IEA; IBA
- St6galnac3 (ST6 N-acetylgalactosaminide alpha-2,6-sialyltransferase 3): enables, IDA PMID:8631773; IEA; ISO
- St3gal6 (ST3 beta-galactoside alpha-2,3-sialyltransferase 6): enables, IEA; IBA
- St8sia4 (ST8 alpha-N-acetyl-neuraminide alpha-2,8-sialyltransferase 4): enables, TAS PMID:9352097; IEA; ISO
- St8sia1 (ST8 alpha-N-acetyl-neuraminide alpha-2,8-sialyltransferase 1): enables, IDA PMID:8806633; IEA

Genes annotated directly: enables, IEA (7):
C3h20orf173, St3gal1, St3gal4, St3gal5, St6galnac1, St6galnac2, St6galnac4

Genes annotated directly: enables, IEA; ISO (5):
- St6galnac5 (ST6 N-acetylgalactosaminide alpha-2,6-sialyltransferase 5)
- St8sia6 (ST8 alpha-N-acetyl-neuraminide alpha-2,8-sialyltransferase 6)
- St6gal2 (ST6 beta-galactoside alpha-2,6-sialyltransferase 2)
- St6galnac6 (ST6 N-acetylgalactosaminide alpha-2,6-sialyltransferase 6)
- St8sia3 (ST8 alpha-N-acetyl-neuraminide alpha-2,8-sialyltransferase 3)

Identifier: GO:0008373
Parent terms: is a glycosyltransferase activity
Child terms with annotated genes: alpha-N-acetylgalactosaminide alpha-2,6-sialyltransferase activity (5); alpha-N-acetylneuraminate alpha-2,8-sialyltransferase activity (5); beta-galactoside alpha-2,6-sialyltransferase activity (2); beta-galactoside (CMP) alpha-2,3-sialyltransferase activity (5); N-acetyllactosaminide alpha-2,3-sialyltransferase activity (3); beta-D-galactosyl-(1->3)-N-acetyl-beta-D-galactosaminide alpha-2,3- sialyltransferase activity (3); alpha-N-acetylneuraminyl-2,3-beta-galactosyl-1,3-N-acetyl-galactosaminide 6-alpha-sialyltransferase activity (2); lactosylceramide alpha-2,3-sialyltransferase activity (1)
